SRP-dependent cotranslational protein targeting to membrane
Canis lupus familiaris, Gene Ontology annotations

The targeting of proteins to a membrane that occurs during translation and is dependent upon two key components, the signal-recognition particle (SRP) and the SRP receptor. SRP is a cytosolic particle that transiently binds to the endoplasmic reticulum (ER) signal sequence in a nascent protein, to the large ribosomal unit, and to the SRP receptor in the ER membrane.

Identifier: GO:0006614
Synonyms: SRP-dependent cotranslational membrane targeting; SRP-dependent cotranslational protein-membrane targeting
Parent terms: is a cotranslational protein targeting to membrane; is a protein targeting to ER
Child terms with annotated genes: SRP-dependent cotranslational protein targeting to membrane, translocation (12); SRP-dependent cotranslational protein targeting to membrane, signal sequence recognition (23)
Aspect: biological process
Evidence codes: IBA biological aspect of ancestor; IEA electronic annotation

Genes annotated directly (4):
- SEC63 (SEC63 homolog, protein translocation regulator): involved in, IBA; IEA
- SRP68 (signal recognition particle 68): involved in, IEA; IBA
- SRP72 (signal recognition particle 72): involved in, IEA; IBA
- SRP9 (signal recognition particle 9): involved in, IEA; IBA

Genes annotated directly: involved in, IEA (13):
SRP19, A0A8I3NW09, A0A8I3Q8C5, SRP54, SRPRA, A0A8I3PB37, SSR3, SRP14, LOC102151683, A0A8I3PEA7, A0A8I3NZ58, A0A8I3RQW3, LOC102155595

Further genes annotated to more specific terms (26):
Canis lupus familiaris (dog) Metazoan signal recognition particle RNA (ENSCAFG00000042153.2, ENSCAFG00845027846.1), TRAM2, Canis lupus familiaris (dog) Metazoan signal recognition particle RNA (ENSCAFG00040017988.1, ENSCAFG00845027990.1), Canis lupus familiaris (dog) Metazoan signal recognition particle RNA (ENSCAFG00000042252.2, ENSCAFG00030010340.1, ENSCAFG00040007228.1, ENSCAFG00845023427.1), SEC61A1, Canis lupus familiaris (dog) Metazoan signal recognition particle RNA (ENSCAFG00000042237.2, ENSCAFG00040017067.1, ENSCAFG00845006614.1), TRAM1L1, Canis lupus familiaris (dog) Metazoan signal recognition particle RNA (ENSCAFG00000049651.2, ENSCAFG00030000723.1, ENSCAFG00040007484.1, ENSCAFG00845000305.1), SEC61B, Canis lupus familiaris (dog) Metazoan signal recognition particle RNA (ENSCAFG00040018826.1, ENSCAFG00845029416.1), Canis lupus familiaris (dog) Metazoan signal recognition particle RNA (ENSCAFG00030016144.1, ENSCAFG00845027950.1), Canis lupus familiaris (dog) Metazoan signal recognition particle RNA (ENSCAFG00000045185.2, ENSCAFG00845007298.1), Canis lupus familiaris (dog) Metazoan signal recognition particle RNA (ENSCAFG00000047230.2, ENSCAFG00030014736.1, ENSCAFG00040017318.1, ENSCAFG00845017955.1), Canis lupus familiaris (dog) Metazoan signal recognition particle RNA (ENSCAFG00000042820.2, ENSCAFG00030012587.1, ENSCAFG00040019941.1, ENSCAFG00845030461.1), Canis lupus familiaris (dog) Metazoan signal recognition particle RNA (ENSCAFG00000049202.2, ENSCAFG00030012750.1, ENSCAFG00040023163.1, ENSCAFG00845030746.1), TRAM1, Canis lupus familiaris (dog) Metazoan signal recognition particle RNA (ENSCAFG00000041444.2, ENSCAFG00030013957.1, ENSCAFG00040017535.1, ENSCAFG00845028701.1), Canis lupus familiaris (dog) Metazoan signal recognition particle RNA (ENSCAFG00000048994.2, ENSCAFG00030002007.1, ENSCAFG00040003592.1, ENSCAFG00845004844.1), Canis lupus familiaris (dog) Metazoan signal recognition particle RNA (ENSCAFG00000055364.1, ENSCAFG00030000284.1, ENSCAFG00040002834.1, ENSCAFG00845002520.1), Canis lupus familiaris (dog) Metazoan signal recognition particle RNA (ENSCAFG00000041229.2, ENSCAFG00040022706.1, ENSCAFG00845019535.1), Canis lupus familiaris (dog) Metazoan signal recognition particle RNA (ENSCAFG00000042920.2, ENSCAFG00030013681.1, ENSCAFG00040013118.1, ENSCAFG00845027805.1), Canis lupus familiaris (dog) Metazoan signal recognition particle RNA (ENSCAFG00000042196.2, ENSCAFG00030020076.1, ENSCAFG00040019631.1, ENSCAFG00845026798.1), RN7SL1, Canis lupus familiaris (dog) Metazoan signal recognition particle RNA (ENSCAFG00000045780.2, ENSCAFG00040011603.1, ENSCAFG00845017566.1), Canis lupus familiaris (dog) Metazoan signal recognition particle RNA (ENSCAFG00000042373.2, ENSCAFG00030001011.1, ENSCAFG00845017372.1),
SEC61A2
